SUB1
Homo sapiens, miEAA, NPInter mature

microRNAs (75):
hsa-miR-556-3p, hsa-miR-889-3p, hsa-miR-186-3p, hsa-miR-155-3p, hsa-miR-544a, hsa-miR-1283, hsa-miR-30b-3p, hsa-miR-589-3p, hsa-miR-656-3p, hsa-miR-1263, hsa-miR-5590-3p, hsa-miR-181b-5p, hsa-miR-9-3p, hsa-miR-1184, hsa-miR-146a-3p, hsa-miR-30a-3p, hsa-miR-424-5p, hsa-miR-3115, hsa-miR-4328, hsa-miR-98-5p, hsa-miR-501-3p, hsa-miR-485-3p, hsa-miR-513b-5p, hsa-miR-378b, hsa-miR-26b-3p,
hsa-miR-495-3p, hsa-miR-526b-3p, hsa-miR-15b-5p, hsa-miR-222-3p, hsa-miR-25-3p, hsa-miR-362-5p, hsa-miR-16-1-3p, hsa-miR-545-3p, hsa-miR-487b-3p, hsa-miR-1264, hsa-miR-16-2-3p, hsa-miR-185-3p, hsa-miR-221-3p, hsa-miR-548x-3p, hsa-miR-148b-3p, hsa-miR-382-5p, hsa-miR-489-3p, hsa-miR-512-3p, hsa-miR-30e-3p, hsa-miR-142-3p, hsa-miR-664a-3p, hsa-miR-125b-2-3p, hsa-miR-30d-3p, hsa-miR-33b-3p, hsa-miR-103a-2-5p,
hsa-miR-4458, hsa-miR-182-3p, hsa-miR-497-3p, hsa-miR-503-3p, hsa-miR-548f-3p, hsa-miR-367-3p, hsa-miR-548e-3p, hsa-miR-4500, hsa-miR-181d-5p, hsa-miR-195-3p, hsa-miR-632, hsa-miR-502-5p, hsa-miR-323a-3p, hsa-miR-3143, hsa-miR-2117, hsa-miR-466, hsa-miR-30c-1-3p, hsa-miR-500b-5p, hsa-miR-377-3p, hsa-miR-548a-3p, hsa-miR-655-3p, hsa-miR-511-5p, hsa-miR-4288, hsa-miR-584-5p, hsa-miR-3174
